Gene list: GOMF_ESTRADIOL_17_BETA_DEHYDROGENASE_NAD_P_PLUS_ACTIVITY
Species: Mus musculus
Database: MSigDB 2026.2.Mm, GO molecular function
Description: estradiol 17-beta-dehydrogenase [NAD(P)+] activity
Exact source: GO:0004303

Members (25):
Akr1b10, Akr1b7, Akr1b8, Akr1c12, Akr1c13, Akr1c14, Akr1c18, Akr1c19, Akr1c20, Akr1c21, Akr1c6, Akr1cl, Dhrs11, Hsd17b1, Hsd17b10, Hsd17b11, Hsd17b12, Hsd17b13, Hsd17b2, Hsd17b3, Hsd17b4, Hsd17b6, Hsd17b7, Hsd17b8, Rdh8
